Disease: neurodegeneration with brain iron accumulation 2A
Species: Homo sapiens
Database: Rat Genome Database disease ontology annotations
Description: A neurodegeneration with brain iron accumulation that has material basis in autosomal recessive inheritance of mutation in the PLA2G6 gene on chromosome 22q13.1 and is characterized by onset in the first 2 years of life.
Identifier: DOID:0110735
Synonyms: INAD; INAD1; infantile neuroaxonal dystrophy; Infantile neuroaxonal dystrophy 1; NBIA2A; neurodegeneration, PLA2G6-associated
Parent terms: is a autosomal recessive disease; is a neurodegeneration with brain iron accumulation
Evidence codes: IAGP association of genotype and phenotype; ISS sequence or structural similarity

Genes annotated directly (1):
- PLA2G6 (phospholipase A2 group VI): IAGP from ClinVar; IAGP from OMIM; IAGP from ClinVar PMID:16199547; 34 more
